combined oxidative phosphorylation deficiency 29
Rattus norvegicus, Alliance of Genome Resources disease annotations

A combined oxidative phosphorylation deficiency that has material basis in homozygous or compound heterozygous mutation in the TXN2 gene on chromosome 22q12.3.

Identifier: DOID:0111501
Synonyms: COXPD29; TXN2-RELATED CONDITION
Parent terms: is a autosomal recessive disease; is a combined oxidative phosphorylation deficiency
Evidence codes: IEA electronic annotation

Associated genes (1):
- Txn2 (thioredoxin 2): implicated via orthology, IEA based on TXN2 (Hsa)
